protein localization to early endosome (GO:1902946)
Homo sapiens, miEAA, GO Annotations indirect mature

microRNAs (15):
hsa-miR-1-3p hsa-miR-124-3p hsa-miR-148a-3p hsa-miR-152-3p hsa-miR-16-5p hsa-miR-181a-5p hsa-miR-186-5p hsa-miR-206 hsa-miR-218-5p hsa-miR-26a-5p hsa-miR-320a-3p hsa-miR-335-5p hsa-miR-338-3p hsa-miR-338-5p hsa-miR-9-5p
